Organism: Drosophila melanogaster
Source: FlyBase phenotype annotations (phenotypic class, or the anatomical structure affected)

Genes whose perturbation gives this phenotype (17):
- robo1 (roundabout 1): robo1<4> PMID:10102267
- Lam (Lamin): Lam<G262> PMID:17565385; Lam<04643> PMID:17565385
- zld (zelda): zld<G0353> PMID:16525017
- aop (anterior open): aop<EP2420> PMID:14550529
- en (engrailed): en<C> PMID:10069333; en<E> PMID:10069333
- inv (invected): inv<E> PMID:10069333
- sli (slit): sli<2> PMID:10102267
- lmd (lame duck): lmd<1> PMID:15955848
- Ced-12 (Ced-12): Ced-12<c06760> PMID:18163987; Ced-12<8C6> PMID:18163987
- pcs (parcas): pcs<gs> PMID:16987509
- foi (fear-of-intimacy): foi<B1-089> PMID:15464587
- sns (sticks and stones): sns<XB3> PMID:15955848; sns<ZF1.4> PMID:15955848; sns<XH2> PMID:15955848; 1 more
- rst (roughest): rst<irreC1> PMID:11684659; rst<6> PMID:11684659
- Mef2 (Myocyte enhancer factor 2): Mef2<22-21> PMID:15955848
- if (inflated): if<SEF> PMID:18166658
- blow (blown fuse): blow<2> PMID:15955848
- mbc (myoblast city): mbc<D11.2> (germline clone) PMID:17030600; mbc<D11.2> PMID:15955848; mbc<D11.2> PMID:17030600

Further genes annotated to more specific terms (75):
Slik, ptc, pyr, Sce, neur, Pglym78, polo, hh, mys, fkh, htl, Wnt4, betaTub85D, SCAR, snRNP-U1-70K, wg, ens, LanB2, Apc2, Vrp1, Sdc, Pfk, mTor, numb, ttk,
arm, Zasp52, Pax, Plp, Akt, LanB1, mam, WASp, Sin3A, chic, raw, Mhc, fzr, Ubx, Hem, DAAM, sls, Alk, Nrg, unc-45, wupA, bsd, tin, rhea, vnd,
Delta, hkb, hoip, jeb, mib2, Pak3, lqf, sing, PyK, sim, Grip, Arp3, N, drn, bib, siz, Tpi, robo2, rols, SmD3, Atpalpha, pav, Rac2, Six4, nrv2

Phenotype: presumptive embryonic/larval muscle system
The sum of all the structures in the embryo that will develop into the embryonic/larval muscle system.
Identifier: FBbt:00005647
Parent terms: is a presumptive embryonic/larval system
Child terms with annotated genes: embryonic myoblast (49); somatic muscle primordium (47); embryonic visceral muscle cell (13)
